DisGeNET Gene-Phenotype Associations
Organism: Homo sapiens
Source: Harmonizome
Gene-phenotype associations sourced from curated repositories, GWAS catalogues, animal models and the scientific literature

FKRP, POMT1 (Thigh Hypertrophy; Muscle hypertrophy affecting the thighs. (Human Phenotype Ontology, HP_0003733))
EIF4A3 (Cleft Mandible; Midline deficiency of the mandible and some or all overlying tissues. (Human Phenotype Ontology, HP_0010752))
TRPV1 (Excruciating Pain)
ATP6V1E1, ESCO2, KCNJ6 (Narrow Nostrils)
PAH (Maternal Hyperphenylalaninemia; A medical history of exposure during the fetal period to hyperphenylalaninemia because the mother had phenylketonuria with inadequate control during pregnancy. (Human Phenotype Ontology, HP_0100610))
COL3A1, COL5A1, COL5A2, CTSC, SLC39A13 (Cigarette-Paper Scars; Thin (atrophic) and wide scars. (Human Phenotype Ontology, HP_0001073))
TMEM260 (Systolic Murmurs)
CRP (Bulging Fontanelle)
IGF1 (Somatomedin-C Measurement)
SYMPK, TRPV1, ZBTB22 (Stomach Fullness)
CYLD, TNMD (Sulfur Granules)
CDSN, VAMP2, VAMP4, VTN (Flaccid Paralysis)
DAP, DNASE1L3, SLC6A4 (Death Anxiety)
CLU, CMC1, CRP, GNAQ (Hand Pain)
MAFB, OCRL (Wrist Swelling)
MRTFA (Mild Thrombocytopenia)
FAAH, GCG, GPBAR1, OPRM1, POMC, PON1 (Colonic Inertia)
ABCC6 (Yellow Papule)
SLC12A2, SLC6A2 (Orthostatic Intolerance)
PNKP, WRN (Dna Repair-Deficiency)
SCN9A (Scalp Pain)
PLD1 (Urethral Diverticulum)
EBPL, ELK3 (Posttraumatic Aphasia)
CLCN5, CTNS, LRP2, OCRL (Low-Molecular-Weight Proteinuria; Excretion in urine of proteins of a size smaller than albumin (molecular weight 69 kD). (Human Phenotype Ontology, HP_0003126))
DNAJB1, PDGFB (Sexual Inhibition)
CNR1 (Clasp-Knife Spasticity)
SCN4A (Cold Paresis)
FGF1 (Nipple Pain)
CACNA1C (J Wave; The J wave is a positive convex deflection that occurs at the junction of the QRS complex and ST segment, the J-point. (Human Phenotype Ontology, HP_0012272))
CSPP1, FH, KIAA0586 (Open Operculum; Underdevelopment of the operculum. (Human Phenotype Ontology, HP_0100954))
